neutropenia
Homo sapiens, Harmonizome dataset GWASdb SNP-Disease Associations

Link: http://jjwanglab.org/gwasdb/gwasdb2/gwasdb2/go_trait/DOID:1227
Set type: disease
Association: gene-disease associations by manual GWAS curation
Measurement: genetic association by data aggregation from genome-wide association and other genetic association studies

Genes (376):
DNAAF9, FGD6, ARHGAP44, TNFRSF1A, EBF1, DAB2IP, LRRC8B, PRTG, SLC13A1, GPC5, MATN2, SPEF2, ESRRG, PDE4D, SCARA5, ZNF536, HS3ST2, FTCDNL1, ULK3, OSBP2, LRIG1, LOC100129620, ALPK3, ARHGAP18, ADAMTS18,
FLNB, WLS, CRYL1, GAS7, ATP6V1G3, CSMD1, DENND1C, ERGIC1, KAZN, VAV3, NCOR2, CHODL, AKNAD1, ALPL, MACC1, GRM7, ANK3, TOM1, PRKN, CNTNAP2, CNTNAP5, CASC15, MIR100HG, PCSK6, CTNNA2,
ADAM23, LHPP, PLCG2, ASTN2, LDLRAD3, PTBP3, ZNF486, C12orf42, DACH1, SYN3, ARHGEF28, SHLD1, TNS1, BMPER, TMEM131L, RDH10, C13orf42, VEPH1, MAPK4, GPR158, ARMC9, DOK6, TACR3, CCSER1, COL4A2,
BEST3, SLIT3, CELF3, KCNMB2, LARGE1, POLE4, UTP6, SPTLC3, RBMS1, SPAG16, TEX2, ZNF365, TRHDE, TRPV4, ARB2A, RASSF5, SPATA13, TECPR1, CDH4, GAS2, LOC100287651, AGBL4, ACOXL, ME3, TMCO4,
ERC1, C9orf153, THSD4, SLC30A6, NLRC4, PTPRE, PRKCZ, IKZF1, AGAP1, NAV1, TNS3, MSH3, RD3, ATF3, PTPRD, RABGAP1L, TEKTL1, LCP1, ZNF473, ABCA10, RNF220, FOXJ3, INSC, CDH13, SORBS2,
ITGAL, PDZD2, SLC8A1, CSMD2, WWOX, GPX6, SNX7, ESR1, ZNF91, ITGB5, CCDC3, ZDHHC2, ARHGEF10, LOC100128988, FHDC1, ZFP3, XYLT1, DLG2, SHCBP1, FOXN3, SFMBT2, IRAK2, EYS, NCKAP5, BSPRY,
LINC01551, TRPV2, OR52E4, LRRC4C, PCDH15, CDHR2, FSTL5, IQGAP2, CENPO, CLDN10, MB21D2, COL14A1, N4BP1, ANKIB1, TMEM221, ROBO2, NKAIN2, PPP2R2B, KCNH6, CA10, DNMT3A, KHDRBS3, ABCC3, ARHGAP15, PREX2,
MICU1, MDN1, ALPK2, THSD7A, PCDH9, RGS22, RTN4RL1, EIF4E3, CRIM1, AAA1, BCAS3, MCPH1, PCP4, SNRNP70, TMEM132C, THRB, AKAP9, DIAPH3, LRRC66, ASB2, SHISA9, SCAMP2, LOC339166, NRROS, LAMA2,
KCNQ5, ARHGEF18, GPX5, IFI44L, PPAT, NHERF1, VWF, GFRA1, ACTR3, TYR, PRMT8, PLCB1, STXBP5, TNFRSF18, FAM162A, DIRC3, NAV2, ASIC2, MCOLN2, SLC29A1, CPQ, CDCA7L, COX7B2, TACR1, TAF1B,
PTPRN2, TNRC18, CHMP2B, BRD2, DCC, VRK3, RGSL1, TRAPPC8, C10orf90, EPS8L2, PKHD1, DLGAP1, PLEKHD1, EPHA4, SOX2-OT, WDFY4, PREP, C9orf72, NUP93, FGF1, LINC02389, KAT6B, TBC1D22A, ADGRA2, COPZ1,
LBP, MAML2, FGD4, DDAH1, TENM2, CPA6, SGCZ, CTIF, PRUNE2, NAT9, HS6ST3, GRIK2, TMPRSS4, RBFOX3, KCNB2, WNT7A, CSF1R, ABCG1, AKAP6, TRPM8, ZNF582, MYRIP, LOC100128554, NALF1, KYNU,
MTPAP, ZNF608, ADCY10, MMP14, MRPL14, TAF8, ATXN3, GPC6, RASGRP1, STPG4, EOGT, AKAP13, RAMP1, MDH1, TNR, GABRB3, PPP2R2C, GRK5, RDX, LIPC, ANO2, RORC, PDGFC, CBY2, ANKFN1,
DSCAM, GNA14, ARID1B, BTRC, CRBN, NTRK3, HECW1, PHF24, DISC1, HK1, SETX, GFRA2, RFX2, DNAH5, SORCS2, SDK2, PREPL, SAXO1, JAKMIP1, RPGRIP1, FCAMR, DNAH14, PKN1, GABRA4, CRHR1,
FAM219B, MPI, FAM13C, LOC284395, MORN1, SLC39A11, RIMBP2, DENND1A, SGCB, ARHGAP17, NRDC, PLEKHA8P1, FOXH1, ZFTRAF1, BLK, USP28, DPYD, TRIM21, MCU, PDE1C, PRTFDC1, NRCAM, WNT3, MYOM2, PEBP4,
PPFIA2, EFCAB13, TMEM229B, PAFAH1B1, GLRA3, ABCC4, NCOA4, TSPAN5, PSD3, DNMT3B, C10orf88, PLSCR4, TNNT3, RCVRN, UGT1A1, CPNE8, CNTN5, EGFR, KCNJ3, LPCAT1, RORA, DPEP1, SBF2, RMDN2, POU6F2,
ATRN
